# Cytotoxic T cell, Kidney, Renal Clear Cell Carcinoma

Organism: Homo sapiens
Source: CellMarker 2.0
Tissue: Kidney
Condition: Renal Clear Cell Carcinoma

Marker genes (1):
- CD8A (CD8 subunit alpha): reported as CD8; experiment (PMID 32313718)

Cell Ontology: CL:0000910
Papers: Integration of intratumoral RASSF10 expression and tumor-associated macrophages into the established clinical indicators better predicts the prognosis of clear cell renal cell carcinoma patients. Oncoimmunology 2020 (PMID 32313718)
